Kinase: MAPK9 (mitogen-activated protein kinase 9)
Species: Homo sapiens
Database: KEA3, prePPI library
Content: binding partners predicted by PrePPI

Interacting proteins (646):
AATF, ABCA1, ABCA5, ABCG1, ABI1, ABL1, ABR, ACIN1, ACP5, ACTB, ACVR1, ACVR1B, ACVR1C, ACVR2A, ADAM9, ADIPOQ, ADORA2A, ADRB2, AFDN, AGGF1, AGT, AGTR1, AHI1, AIDA, AKT1,
AKT2, AKT3, ANKMY2, ANKRD49, APC, APH1A, APH1B, APOB, APP, ARAF, ARHGEF11, ARHGEF12, ARHGEF18, ARHGEF2, ARHGEF3, ARHGEF6, ARHGEF7, ARHGEF9, ARRB1, ARRB2, ATF1, ATF2, ATF7, ATM, ATP1B1,
AURKA, AXIN1, B2M, BAD, BARD1, BCAR1, BCCIP, BCL10, BCL2, BCL2L1, BCL2L11, BCLAF1, BCR, BID, BMPR1A, BMPR1B, BMPR2, BMX, BRAF, BRCA1, BRSK2, BTK, C1orf94, CAMK1, CAMK1D,
CAMK1G, CAMK2D, CAMK2G, CAMKK1, CAMKK2, CANX, CAPRIN1, CASK, CASP10, CASP2, CASP3, CASP6, CASP8, CASP8AP2, CAV1, CAV3, CCDC33, CCNA1, CCNA2, CCNB1, CCNC, CCND1, CCND2, CCND3, CCNE1,
CCNF, CCNG1, CCNG2, CCNH, CCNI, CCNO, CCNT1, CCNY, CCNYL1, CD36, CD5, CDC25B, CDC25C, CDC42, CDC42BPB, CDK1, CDK11A, CDK11B, CDK12, CDK13, CDK16, CDK17, CDK18, CDK2, CDK4,
CDK5, CDK5R1, CDK6, CDK7, CDK8, CDKL1, CDKL3, CDKL5, CDKN1B, CDKN2A, CDKN2C, CDT1, CEP126, CEP44, CETP, CFLAR, CHEK1, CHEK2, CHUK, CILK1, CLK1, CLK3, CLK4, CLU, COPB1,
CRK, CRKL, CRP, CSF1, CSF2, CSK, CSNK1A1, CSNK1D, CSNK1E, CSNK1G1, CSNK1G3, CSNK2A1, CSNK2A2, CSNK2A3, CTBP1, CTNNB1, CTNNBIP1, CTR9, CUL1, CUL2, CUL3, CUL4A, CUL5, CYP11A1, DAP,
DAPK1, DAPK2, DAPK3, DAXX, DEDD, DEDD2, DHX33, DLX5, DPF2, DSG4, DSTYK, DTX3, DUSP1, DUSP10, DUSP14, DUSP16, DUSP19, DUSP22, DUSP3, DUSP4, DUSP6, DUSP8, DUSP9, DVL1, DVL1P1,
DVL2, DVL3, DYRK1A, DYRK2, DYRK3, ECT2, EEF2K, EFHC2, EGFR, EIF2AK2, EIF2AK3, ELAVL1, ELK1, ELK3, ELP1, EP300, EPB41L5, EPHA2, EPHA4, EPHA6, EPHB1, EPHB2, EPHB4, ERBB2, ERBB3,
ERBB4, ERN1, ERN2, EZR, FADD, FAS, FASLG, FEM1B, FER, FGD2, FGD4, FGFR1, FGFR2, FGFR3, FGFR4, FLNA, FLT1, FOS, FOXO1, FRK, FRS2, FTH1, FUT8, FYN, GPAM,
GPS2, GRB2, GRIK2, GRK2, GRK5, GRK6, GSK3A, GSK3B, GSN, GSS, H1-5, H3-3A, HACD3, HDAC1, HDAC2, HDAC3, HDAC9, HIPK1, HIPK2, HIPK3, HMGCS1, HNRNPK, HNRNPR, HSD17B4, HSF1,
HSP90AA1, HSP90AB1, HSPA4, HSPA8, IBTK, ID2, IGF1R, IKBKB, IKBKE, ILK, INSR, INTS2, IRF3, IRS1, IRS2, ITGAV, ITGB3, ITGB3BP, ITK, ITPR3, ITSN1, JAK1, JAK2, JDP2, JUN,
JUNB, JUND, KALRN, KIT, L3MBTL3, LAMA1, LATS1, LCK, LEF1, LIG4, LIMK1, LMAN2, LNX1, LNX2, LPL, LRRC15, LRRK2, LYN, LYPLA1, MACF1, MADD, MAP1B, MAP2K1, MAP2K4, MAP2K5,
MAP2K6, MAP2K7, MAP3K1, MAP3K10, MAP3K11, MAP3K12, MAP3K13, MAP3K2, MAP3K20, MAP3K21, MAP3K3, MAP3K4, MAP3K5, MAP3K6, MAP3K7, MAP3K8, MAP3K9, MAP4K1, MAP4K2, MAP4K3, MAP4K4, MAP4K5, MAPK1, MAPK10, MAPK11,
MAPK12, MAPK13, MAPK14, MAPK3, MAPK6, MAPK7, MAPK8, MAPK8IP1, MAPK8IP2, MAPK8IP3, MAPK9, MAPKAPK2, MAPKAPK3, MAPKAPK5, MAPKBP1, MAPT, MARK2, MARK3, MARK4, MELK, MEN1, MEOX1, MFN2, MIB1, MINK1,
MKNK1, MKNK2, MMS19, MSH6, MSR1, MTF1, MUL1, MYC, NCF1, NCOR1, NCSTN, NDRG1, NEDD4, NEDD4L, NEK1, NEK10, NEK3, NEK4, NEK6, NEK7, NEK9, NET1, NFATC2, NFATC3, NFATC4,
NFE2L2, NFKB1, NFKBIA, NLK, NOTCH1, NOTCH2, NPC1, NR1H2, NR1H3, NUAK1, NUDCD2, OBSCN, OS9, OXSR1, PAK1, PAK2, PAK3, PARP1, PCNA, PDCD4, PDGFRA, PDIK1L, PDPK1, PEBP1, PF4,
PHKG2, PHLDA3, PIK3CB, PIK3R1, PIK3R2, PIK3R3, PKDCC, PKMYT1, PKN1, PKN2, PKN3, PKP3, PLA2G10, PLA2G4A, PLCG2, PLK1, PLK4, PPARA, PPARG, PPM1A, PPP1R12A, PPP1R13B, PPP1R2, PPP2CA, PPP2CB,
PPP2R1A, PPP2R5C, PRKAA1, PRKACA, PRKACB, PRKACG, PRKAR2A, PRKCA, PRKCB, PRKCD, PRKCE, PRKCG, PRKCH, PRKCI, PRKCQ, PRKCZ, PRKD1, PRKD2, PRKD3, PRKDC, PRNP, PRP4K, PSEN1, PSEN2, PSENEN,
PSKH1, PSMD10, PSMD4, PTEN, PTK2, PTK2B, PTPN11, PTS, PXK, RAC1, RAD21, RAD23B, RAF1, RALA, RANBP2, RASA1, RASGRF1, RB1, RB1CC1, RBL1, RBL2, RBM18, RBM39, RET, RHOA,
RIPK1, RIPK2, RIPK3, ROCK1, ROCK2, ROR2, RPS6KA1, RPS6KA2, RPS6KA3, RPS6KA5, RPS6KB1, RPS6KB2, RTN4, RXRA, RYK, SCLT1, SCYL2, SEC13, SENP1, SERINC3, SERPINB5, SF3B4, SFPQ, SGK1, SGK3,
SH2D3A, SH2D3C, SH3BP5, SH3RF1, SHC1, SHMT1, SIN3A, SIRT1, SIX1, SLC11A2, SLC25A12, SLK, SMAD2, SMAD3, SMCO3, SMNDC1, SNCA, SNRK, SOAT1, SOAT2, SOCS3, SOCS5, SON, SOS1, SOS2,
SP1, SPAG9, SPIRE1, SPIRE2, SPTAN1, SQSTM1, SRC, SRPK1, SRPK2, SSU72, STAT1, STAT3, STAT5A, STAT5B, STIL, STK11, STK17A, STK17B, STK24, STK25, STK26, STK3, STK32A, STK32B, STK32C,
STK38, STK38L, STK4, STRADB, SUMO1, SUMO2, SYK, SYT1, TAOK1, TAOK2, TAOK3, TERF1, TEX11, TGFB1, TGFBR1, TGFBR2, TIAM1, TLK1, TLK2, TLR3, TM2D1, TNFRSF10A, TNFRSF10B, TNFSF11, TNIK,
TOB1, TP53, TP53BP2, TP73, TPD52L1, TRAF2, TRAF3, TRAF4, TRAF6, TRIB1, TRIB3, TRIM37, TRIO, TRPC1, TUBB4B, TUSC2, UBE3A, UBR2, UHMK1, ULK2, ULK3, UNC13B, UNC13D, VAV1, VAV2,
VAV3, VCP, VDR, VRK1, VRK2, VRK3, WDR62, WEE1, WEE2, XIAP, XPNPEP1, XPO7, XRCC6, YES1, YWHAB, YWHAE, YWHAQ, YWHAZ, ZBTB25, ZEB2, ZFTRAF1
